GO term: sulfiredoxin activity
Species: Xenopus tropicalis
Database: Gene Ontology annotations
Description: Catalysis of the reaction: peroxiredoxin-(S-hydroxy-S-oxocysteine) + ATP + 2 R-SH = peroxiredoxin-(S-hydroxycysteine) + ADP + phosphate + R-S-S-R.
Identifier: GO:0032542
Synonyms: peroxiredoxin-(S-hydroxy-S-oxocysteine) reductase activity; sulphiredoxin activity
Parent terms: is a antioxidant activity; is a oxidoreductase activity, acting on a sulfur group of donors
Aspect: molecular function
Evidence codes: IBA biological aspect of ancestor; IEA electronic annotation

Genes annotated directly (1):
- srxn1 (sulfiredoxin 1): enables, IEA; IBA
